Organism: Homo sapiens
Source: Harmonizome dataset Reactome Pathways 2014
Set type: pathway

Genes (99):
- IRAK2 (interleukin 1 receptor associated kinase 2)
- MAPK1 (mitogen-activated protein kinase 1)
- UBE2D1 (ubiquitin conjugating enzyme E2 D1)
- S100B (S100 calcium binding protein B)
- MAP2K4 (mitogen-activated protein kinase kinase 4)
- UBE2D3 (ubiquitin conjugating enzyme E2 D3)
- MAPKAPK3 (MAPK activated protein kinase 3)
- NFKBIB (NFKB inhibitor beta)
- IL6 (interleukin 6)
- JAK1 (Janus kinase 1)
- UBA52 (ubiquitin A-52 residue ribosomal protein fusion product 1)
- MAPK8 (mitogen-activated protein kinase 8)
- DUSP6 (dual specificity phosphatase 6)
- UBC (ubiquitin C)
- MAPK10 (mitogen-activated protein kinase 10)
- NOD2 (nucleotide binding oligomerization domain containing 2)
- NFKBIA (NFKB inhibitor alpha)
- PPP2CA (protein phosphatase 2 catalytic subunit alpha)
- IRAK1 (interleukin 1 receptor associated kinase 1)
- IKBKE (inhibitor of nuclear factor kappa B kinase subunit epsilon)
- LY96 (lymphocyte antigen 96)
- MAP2K7 (mitogen-activated protein kinase kinase 7)
- ELK1 (ETS transcription factor ELK1)
- SARM1 (sterile alpha and TIR motif containing 1)
- TBK1 (TANK binding kinase 1)
- RIPK1 (receptor interacting serine/threonine kinase 1)
- MAP2K1 (mitogen-activated protein kinase kinase 1)
- CASP8 (caspase 8)
- DUSP3 (dual specificity phosphatase 3)
- RPS6KA2 (ribosomal protein S6 kinase A2)
- IL6R (interleukin 6 receptor)
- IKBKB (inhibitor of nuclear factor kappa B kinase subunit beta)
- DUSP4 (dual specificity phosphatase 4)
- MEF2C (myocyte enhancer factor 2C)
- DHX9 (DExH-box helicase 9)
- BIRC2 (baculoviral IAP repeat containing 2)
- TLR3 (toll like receptor 3)
- RIPK2 (receptor interacting serine/threonine kinase 2)
- NOD1 (nucleotide binding oligomerization domain containing 1)
- PPP2R5D (protein phosphatase 2 regulatory subunit B'delta)
- NFKB2 (nuclear factor kappa B subunit 2)
- MAPK9 (mitogen-activated protein kinase 9)
- HMGB1 (high mobility group box 1)
- MAPK14 (mitogen-activated protein kinase 14)
- MAPK3 (mitogen-activated protein kinase 3)
- FADD (Fas associated via death domain)
- RIPK3 (receptor interacting serine/threonine kinase 3)
- ATF1 (activating transcription factor 1)
- UBB (ubiquitin B)
- FOS (Fos proto-oncogene, AP-1 transcription factor subunit)
- JAK2 (Janus kinase 2)
- TICAM1 (TIR domain containing adaptor molecule 1)
- RPS6KA1 (ribosomal protein S6 kinase A1)
- MAPK11 (mitogen-activated protein kinase 11)
- BIRC3 (baculoviral IAP repeat containing 3)
- NFKB1 (nuclear factor kappa B subunit 1)
- UBE2V1 (ubiquitin conjugating enzyme E2 V1)
- PPP2R1B (protein phosphatase 2 scaffold subunit Abeta)
- PPP2R1A (protein phosphatase 2 scaffold subunit Aalpha)
- APP (amyloid beta precursor protein)
- IL6ST (interleukin 6 cytokine family signal transducer)
- PTPN11 (protein tyrosine phosphatase non-receptor type 11)
- TAB2 (TGF-beta activated kinase 1 (MAP3K7) binding protein 2)
- SAA1 (serum amyloid A1)
- TYK2 (tyrosine kinase 2)
- RELA (RELA proto-oncogene, NF-kB subunit)
- DUSP7 (dual specificity phosphatase 7)
- MAP3K7 (mitogen-activated protein kinase kinase kinase 7)
- TRAF6 (TNF receptor associated factor 6)
- MAPK7 (mitogen-activated protein kinase 7)
- TAB3 (TGF-beta activated kinase 1 (MAP3K7) binding protein 3)
- TLR4 (toll like receptor 4)
- S100A12 (S100 calcium binding protein A12)
- AGER (advanced glycosylation end-product specific receptor)
- IRF7 (interferon regulatory factor 7)
- TICAM2 (TIR domain containing adaptor molecule 2)
- CREB1 (cAMP responsive element binding protein 1)
- CD14 (CD14 molecule)
- MAP2K3 (mitogen-activated protein kinase kinase 3)
- IRF3 (interferon regulatory factor 3)
- ATF2 (activating transcription factor 2)
- MEF2A (myocyte enhancer factor 2A)
- RPS6KA5 (ribosomal protein S6 kinase A5)
- MAP2K6 (mitogen-activated protein kinase kinase 6)
- TAB1 (TGF-beta activated kinase 1 (MAP3K7) binding protein 1)
- IKBKG (inhibitor of nuclear factor kappa B kinase regulatory subunit gamma)
- MYD88 (MYD88 innate immune signal transduction adaptor)
- JUN (Jun proto-oncogene, AP-1 transcription factor subunit)
- UBE2D2 (ubiquitin conjugating enzyme E2 D2)
- PPP2CB (protein phosphatase 2 catalytic subunit beta)
- MAPKAPK2 (MAPK activated protein kinase 2)
- MAP2K2 (mitogen-activated protein kinase kinase 2)
- TRAF3 (TNF receptor associated factor 3)
- RPS27A (ribosomal protein S27a)
- UBE2N (ubiquitin conjugating enzyme E2 N)
- CHUK (component of inhibitor of nuclear factor kappa B kinase complex)
- RPS6KA3 (ribosomal protein S6 kinase A3)
- TANK (TRAF family member associated NFKB activator)
- CDK1 (cyclin dependent kinase 1)

Gene list: MyD88-independent cascade
